Cuon alpinus: curated Gene Ontology annotations
Source: UniProt-GOA
Evidence codes: ISS sequence or structural similarity

mitochondrial inner membrane (cellular component, GO:0005743)
- MT-CO2 (Cytochrome c oxidase subunit 2): located in, ISS

respiratory chain complex IV (cellular component, GO:0045277)
- MT-CO2: part of, ISS

cytochrome-c oxidase activity (molecular function, GO:0004129)
- MT-CO2: enables, ISS; contributes to, ISS
